# regulation of removal of superoxide radicals

Organism: Sus scrofa
Source: Gene Ontology annotations
Aspect: biological process
Evidence codes: IEA electronic annotation

Any process that modulates the frequency, rate or extent of removal of superoxide radicals.

Genes annotated directly (3):
- DHFR (dihydrofolate reductase): involved in, IEA
- GCH1 (GTP cyclohydrolase 1): involved in, IEA
- NFE2L2 (NFE2 like bZIP transcription factor 2): involved in, IEA

Identifier: GO:2000121
Synonyms: regulation of removal of O2-; regulation of removal of oxygen free radicals
Parent terms: is a regulation of superoxide metabolic process; is a regulation of cellular response to oxidative stress; is a regulation of response to reactive oxygen species
Regulates: regulates removal of superoxide radicals
